# arterial calcification, generalized, of infancy, 2

Organism: Homo sapiens
Source: GenCC gene-disease validity submissions

Genes (1):
- ABCC6 (ATP binding cassette subfamily C member 6): definitive (autosomal recessive, G2P) PMID:10811882 PMID:10835642; strong (autosomal recessive, PanelApp Australia) PMID:33005041 PMID:34355424

Identifier: MONDO:0013768
